non-Hodgkin lymphoma
Homo sapiens, Rat Genome Database disease ontology annotations

A lymphoma that is characterized as any kind of lymphoma except Hodgkin's lymphoma.

Identifier: DOID:0060060
Synonyms: diffuse lymphoma; diffuse lymphomas; diffuse mixed cell lymphoma; diffuse mixed-cell lymphomas; diffuse mixed small and large cell lymphoma; Diffuse Small Cleaved Cell Lymphoma
Parent terms: is a lymphoma
Child terms with annotated genes: T-cell non-Hodgkin lymphoma (172); B-cell lymphoma (341)
Further genes annotated only to more specific terms: 427
Evidence codes: EXP inferred from experiment; IAGP association of genotype and phenotype; IDA direct assay; IEP expression pattern; IMP mutant phenotype; ISS sequence or structural similarity

Genes annotated directly (42):
- ADNP (activity dependent neuroprotector homeobox): IAGP from ClinVar PMID:24531329
- ANXA7 (annexin A7): IEP PMID:17708571
- B2M (beta-2-microglobulin): IAGP from ClinVar
- BCL10 (BCL10 immune signaling adaptor): EXP from CTD; IAGP from OMIM
- BCL2 (BCL2 apoptosis regulator): EXP from CTD PMID:26239085
- BCL6 (BCL6 transcription repressor): EXP from CTD PMID:25543051
- BHMT (betaine--homocysteine S-methyltransferase): EXP from CTD PMID:17119116
- BRAF (B-Raf proto-oncogene, serine/threonine kinase): IAGP from ClinVar PMID:12068308; IAGP from ClinVar PMID:14612909
- CASP10 (caspase 10): EXP from CTD; IAGP from ClinVar; IAGP from OMIM; 1 more
- CBS (cystathionine beta-synthase): EXP from CTD PMID:17119116
- CCND1 (cyclin D1): susceptibility, IAGP PMID:25169547
- CD40 (CD40 molecule): treatment, IMP PMID:19636010
- CD79B (CD79b molecule): treatment, IMP PMID:19633198
- CHEK2 (checkpoint kinase 2): EXP from CTD PMID:26506619; IAGP from ClinVar PMID:10617473
- CSF2 (colony stimulating factor 2): EXP from CTD PMID:11486401
- CSF3 (colony stimulating factor 3): EXP from CTD PMID:11911406
- CTLA4 (cytotoxic T-lymphocyte associated protein 4): susceptibility, IAGP PMID:15114591
- CYP2E1 (cytochrome P450 family 2 subfamily E member 1): EXP from CTD PMID:11406608
- EPHX1 (epoxide hydrolase 1): EXP from CTD PMID:11406608; IAGP PMID:11406608
- FCGR2A (Fc gamma receptor IIa): disease progression, IAGP PMID:25850245
- FPGS (folylpolyglutamate synthase): EXP from CTD PMID:17119116
- GPX1 (glutathione peroxidase 1): treatment, IDA PMID:25016003
- HLA-DRB1 (major histocompatibility complex, class II, DR beta 1): EXP from CTD PMID:22096508
- ICAM1 (intercellular adhesion molecule 1): IEP PMID:7686390
- IFNA2 (interferon alpha 2): EXP from CTD PMID:7515650
- IGF2R (insulin like growth factor 2 receptor): IEP PMID:29940770
- KMT2A (lysine methyltransferase 2A): IAGP PMID:8361504
- MALT1 (MALT1 paracaspase): IAGP PMID:12560219
- MTHFR (methylenetetrahydrofolate reductase): EXP from CTD PMID:17488658
- MTRR (5-methyltetrahydrofolate-homocysteine methyltransferase reductase): susceptibility, IAGP PMID:15159311
- MTSS1 (MTSS I-BAR domain containing 1): ISS from MouseDO
- PON1 (paraoxonase 1): susceptibility, IAGP PMID:12139735
- PRF1 (perforin 1): EXP from CTD; IAGP from OMIM; IAGP from ClinVar PMID:11179007; 9 more
- RAD54B (RAD54 homolog B): EXP from CTD; IAGP from OMIM; IAGP from ClinVar PMID:28492532
- RAD54L (RAD54 like): EXP from CTD; IAGP from ClinVar; IAGP from OMIM; 1 more
- S1PR2 (sphingosine-1-phosphate receptor 2): ISS from MouseDO
- SHMT1 (serine hydroxymethyltransferase 1): EXP from CTD PMID:17119116
- TARS2 (threonyl-tRNA synthetase 2, mitochondrial): IAGP from ClinVar PMID:25741868
- TFRC (transferrin receptor): EXP from CTD PMID:16904380
- TMEM260 (transmembrane protein 260): disease progression, IAGP PMID:24831772
- TP53 (tumor protein p53): IAGP from ClinVar PMID:10629033
- TYMS (thymidylate synthetase): EXP from CTD PMID:16365025
